cerebral cortex development (GO:0021987)
Mus musculus, miEAA, GO Annotations indirect mature

microRNAs (141):
- mmu-miR-21a-5p
- mmu-miR-466n-5p
- mmu-miR-26a-5p
- mmu-miR-101b-3p
- mmu-miR-1970
- mmu-miR-497a-5p
- mmu-miR-1928
- mmu-miR-3090-3p
- mmu-miR-503-5p
- mmu-miR-15b-5p
- mmu-miR-5098
- mmu-miR-103-3p
- mmu-let-7e-5p
- mmu-miR-5101
- mmu-miR-1907
- mmu-miR-466l-5p
- mmu-miR-24-3p
- mmu-miR-30e-5p
- mmu-miR-466f-3p
- mmu-miR-295-5p
- mmu-miR-467a-5p
- mmu-miR-200b-3p
- mmu-miR-19a-3p
- mmu-miR-181a-5p
- mmu-miR-219a-5p
- mmu-miR-200a-3p
- mmu-miR-340-5p
- mmu-miR-199a-5p
- mmu-miR-204-5p
- mmu-miR-124-3p
- mmu-miR-15a-5p
- mmu-miR-466k
- mmu-miR-1953
- mmu-miR-20b-5p
- mmu-miR-466d-3p
- mmu-miR-107-3p
- mmu-miR-3059-5p
- mmu-miR-1306-5p
- mmu-miR-5107-5p
- mmu-miR-448-5p
- mmu-miR-294-5p
- mmu-miR-210-3p
- mmu-miR-3071-5p
- mmu-miR-183-5p
- mmu-miR-139-5p
- mmu-miR-3084-3p
- mmu-miR-425-5p
- mmu-miR-3082-5p
- mmu-miR-466m-5p
- mmu-miR-541-5p
- mmu-miR-7b-5p
- mmu-miR-5126
- mmu-miR-137-3p
- mmu-miR-466h-5p
- mmu-miR-3969
- mmu-miR-1192
- mmu-miR-331-3p
- mmu-miR-136-5p
- mmu-miR-3473c
- mmu-miR-466c-3p
- mmu-miR-692
- mmu-miR-384-3p
- mmu-miR-362-5p
- mmu-miR-466a-3p
- mmu-miR-467f
- mmu-miR-330-5p
- mmu-miR-466j
- mmu-miR-5135
- mmu-miR-17-5p
- mmu-miR-10a-5p
- mmu-miR-664-3p
- mmu-miR-16-5p
- mmu-miR-200c-3p
- mmu-miR-450b-3p
- mmu-miR-1247-5p
- mmu-miR-706
- mmu-miR-31-5p
- mmu-miR-125b-5p
- mmu-miR-138-5p
- mmu-miR-23b-3p
- mmu-miR-223-3p
- mmu-miR-329-3p
- mmu-miR-195a-5p
- mmu-miR-343
- mmu-miR-7a-5p
- mmu-miR-466b-3p
- mmu-miR-665-3p
- mmu-miR-9-5p
- mmu-miR-1906
- mmu-miR-362-3p
- mmu-miR-29b-3p
- mmu-let-7b-5p
- mmu-miR-297a-5p
- mmu-miR-149-5p
- mmu-miR-322-5p
- mmu-miR-1195
- mmu-miR-495-3p
- mmu-miR-10b-5p
- mmu-miR-466q
- mmu-miR-324-3p
- mmu-miR-128-3p
- mmu-miR-134-5p
- mmu-miR-697
- mmu-miR-669c-3p
- mmu-miR-669b-5p
- mmu-miR-301b-3p
- mmu-miR-222-3p
- mmu-miR-291a-3p
- mmu-miR-23a-3p
- mmu-miR-324-5p
- mmu-miR-3474
- mmu-miR-1298-5p
- mmu-miR-709
- mmu-miR-326-3p
- mmu-miR-101a-3p
- mmu-miR-144-3p
- mmu-miR-599
- mmu-miR-509-5p
- mmu-miR-3089-5p
- mmu-miR-3110-5p
- mmu-miR-669m-5p
- mmu-miR-758-3p
- mmu-miR-5113
- mmu-miR-27a-3p
- mmu-miR-3057-3p
- mmu-miR-3572-3p
- mmu-miR-298-5p
- mmu-miR-34b-5p
- mmu-miR-221-3p
- mmu-miR-129-5p
- mmu-miR-466d-5p
- mmu-miR-17-3p
- mmu-miR-667-3p
- mmu-miR-466i-5p
- mmu-miR-29a-3p
- mmu-miR-3100-5p
- mmu-miR-466p-3p
- mmu-miR-124-5p
- mmu-miR-582-5p
- mmu-miR-106a-5p
- mmu-miR-19b-3p
